Thalassarche impavida: curated Gene Ontology annotations
Source: UniProt-GOA
Evidence codes: ISS sequence or structural similarity

mitochondrial inner membrane (cellular component, GO:0005743)
- MT-CYB (Cytochrome b): located in, ISS
